Organism: Mus musculus
Source: miEAA, GO Annotations indirect mature

microRNAs (1):
mmu-miR-345-3p

microRNA set: protein kinase 5 complex (GO:0016533)
